# Nanog

Organism: Mus musculus
Source: miEAA, miRTarBase mature

microRNAs (15):
- mmu-miR-122-5p
- mmu-miR-134-5p
- mmu-miR-139-5p
- mmu-miR-296-5p
- mmu-miR-3089-5p
- mmu-miR-3475-3p
- mmu-miR-466b-3p
- mmu-miR-466c-3p
- mmu-miR-466p-3p
- mmu-miR-470-5p
- mmu-miR-490-3p
- mmu-miR-493-3p
- mmu-miR-5114
- mmu-miR-5133
- mmu-miR-546
